15257931-SuppTableC
Homo sapiens, Enrichr library GeneSigDB

Study: PMID:15257931
Set type: gene signatures transcribed from tables of published papers
Resource: https://pubmed.ncbi.nlm.nih.gov/22110038/

Genes (117):
SNORA64, ARHGEF4, RPS15AP1, ST6GALNAC4, SNORA69, FBL, RPL9P7, RP11-175B9.3, CHCHD7, ANXA2P2, UBA52, NCAPH, AC093799.2, SLC28A1, RIPOR1, AP003115.1, LBX1, RP11-738E22.2, MAML1, ITPR3, PABPC1P3, SMARCA4, RPL30, RPS24, AC018738.2,
NDUFB11, UQCRB, AC015801.2, EEF1B2, SNOU54, RHOB, RPL22, NAP1L1, PHF2, TMEM268, CEP135, FCRL2, COTL1, CTD-2287O16.1, RPL18, CALU, CINP, AC010619.1, NSMF, CYB5R2, TNS1, SNORA7, EIF5A, ANKLE2, RPL24P4,
RP11-212P7.1, ANXA2, MARCHF6, AC024575.1, DSN1, RPS19, RPS10P2, PHB2, CCNH, ATP5F1E, RP4-595K12.1, PIDD1, PTP4A3, AC011247.2, RP1-99E18.2, PABPC1, RPS17P5, SNORD35, RP6-11O7.2, APP, APRT, RPL27, TBC1D9, WBP1L, MRPS33,
RPS18, CHI3L2, SNORA67, EXOC7, EIF3M, FAM193A, CCDC69, TYROBP, TRIM16L, NMT2, S100A6, RPL37, EIF3E, RPL13, SPINK2, RFWD3, MGST3, MICAL2, TMSB10, RP5-1068H6.3, CANT1, RPS27A, RP11-466H18.1, AC010724.3, RPS29,
AC100786.2, RPL10AP6, TERF2, RP11-111F16.2, LMNB2, SNORD38, ERCC6, SERP1, MARS1, SNORA27, PPP1R7, S100A4, RPL31, RPS7, RP3-507I15.1, TMCO6, HNRNPH3
